# Atoh1 (atonal bHLH transcription factor 1)

Organism: Mus musculus
Source: RegNetwork

Targets (7):
Tcf12, Rybp, Rnf2, Pcgf2, Sox2, Runx1t1, Zic1
